proboscis muscle cell
Drosophila melanogaster, Alliance of Genome Resources curated wild-type expression

Any muscle cell (FBbt:00005074) that is part of some proboscis muscle (FBbt:00058786).

Identifier: FBbt:00003261
Parent terms: is a adult somatic muscle cell of head; part of proboscis muscle
Child terms with annotated genes: haustellum muscle cell (1); adult pharynx muscle cell (2); rostrum muscle cell (2)

Genes expressed here (7):
- sd (scalloped): (adult stage, in situ reporter)
- Octbeta2R (Octopamine beta2 receptor): (adult stage, in situ reporter) PMID:25743690
- Mhc (Myosin heavy chain): (pharate adult stage P12, RNA in situ) PMID:2477306; (adult stage, RNA in situ) PMID:1907912
- RyR (Ryanodine receptor): (adult stage, RNA in situ) PMID:1338312
- nrm (neuromusculin): (adult stage, in situ reporter) PMID:8398154
- nrv1 (nervana 1): (adult stage, in situ reporter) PMID:10452950
- dsx (doublesex): (adult stage, in situ reporter) PMID:24991959; (adult stage, in situ reporter) PMID:20454565

Further genes annotated to more specific terms (1):
- SERCA (Sarco/endoplasmic reticulum Ca(2+)-ATPase)
